Relations of Homo sapiens LRRC41 in MSigDB transcription factor motif sets, through Pathway Commons

LRRC41 has its expression controlled by ELF2; ELK1; ESRRA; ETS1; FOXM1; GABPA; GABPB1; GABPB2; SPZ1; STAT1; STAT5A; TFDP1; YY1; ZBTB14.